# Developmental Delay with Variable Intellectual Impairment and Behavioral Abnormalities

Organism: Homo sapiens
Source: Rat Genome Database disease ontology annotations
Evidence codes: IAGP association of genotype and phenotype

An autosomal dominant neurodevelopmental disorder.

Genes annotated directly (1):
- TCF20 (transcription factor 20): IAGP from ClinVar; IAGP from OMIM; IAGP from ClinVar PMID:22081970; 4 more

Identifier: DOID:9004868
Synonyms: DDVIBA
Parent terms: is a syndrome; is a Neurodevelopmental Disorders
